SOX14 (SRY-box transcription factor 14)
Homo sapiens, ChEA3 tissue library, endocrine glands

Content: genes co-expressed with the factor in samples of this tissue

Co-expressed genes (300):
RP13-379L11.3, RP11-167P23.2, PRAMEF9, CIMIP1, OR11H12, TSPY1, PRAMEF27, RP11-340I6.5, RP1-19N1.1, NKX2-2, CT45A2, PRAMEF22, RP11-361F15.5, TTR, IFNA7, DDX11L5, CTD-2544L4.1, OR1D3P, RP11-424I3.1, P2RX2, OR4K2, SLC31A2, PRR23A, OR5H5P, GSTM3P1,
UBTFL3, RFPL4AP6, RP11-747H12.3, NAP1L4P2, OR4K13, OR51T1, RP11-467I20.4, OR2T27, TSPY17P, RBMY1J, RP11-173D3.3, RP11-646J21.7, RPL30P9, RP11-747H12.1, OR4A19P, RP11-290L1.7, RP11-97I14.1, RPL30P12, HSFY4P, OR9K2, COL6A6, OR4C7P, RP11-324E6.4, OR7A3P, RP11-157B13.13,
RP11-157B13.3, CTA-415G2.2, OR9M1P, TCP11X3P, IFNL3, RP11-215C7.3, SQSTM1P1, OR10Q2P, HMGN1P5, AC123900.2, OR13C7, OR4A21P, OR4A8, DEFB123, RP11-386B1.1, TRIM51DP, SPRR2G, PRAMEF15, BP-2171C21.4, OR7E160P, KRTAP1-1, SIGLEC7, OR1E2, RP11-478B9.2, KRTAP4-4,
RP11-34P1.4, HELT, GRPEL2P1, OR4E2, OR9Q2, OR4K5, RP11-388G3.1, RP11-420H19.1, RP11-428G5.1, OR56A4, CDRT15P10, HMGB3P13, BAGE5, CHIAP1, ABCC4, OR7D4, OR4A47, OR10G8, OR4H12P, RPSAP64, NANOGP7, RP11-184C23.1, AC009892.9, AC006960.5, RP4-620E11.5,
OR1S2, MC3R, DEFB118, OR52L2P, OR10H3, RP11-419M24.4, RBMY2NP, TCN1, ZNF705D, HOXB1, ENSAP3, AC112229.6, GJA10, CRIP1P3, RP11-571E6.1, IFNA22P, DSCAM, RP11-83M16.4, GU182357.6, OR5B3, PFN1P9, CER1, RP11-563H6.1, NAMPTP2, MTND3P5,
RP11-46D6.5, ITGB6, RP11-183E24.1, CTD-3020H12.3, AC242988.1, RP11-16O13.1, SLC28A3, RP11-365P13.6, PTHLH, OR5H3P, RP11-271K11.6, TFAMP1, OR5K3, RP11-1223D19.6, RP11-390C19.1, RP1-53C18.3, TSPY7P, OR8J3, RPL31P54, REREP1Y, RP11-326L9.2, RP11-572C15.3, RP11-1379J22.7, OR8U1, CDY1,
RP13-347D8.1, AC090625.1, MTCO1P27, RPL39P31, NUS1P4, AC013268.4, NPY1R, UGT2B25P, MEP1AP4, RP1-196A12.1, KRT8P27, OR6C65, OR52J3, CLDN25, OR52B1P, RP11-591L14.2, OSBPL9P3, OR5M1, RP11-857B24.3, RP11-735A19.2, GH2, OR5H14, RP11-118N24.2, UBTFL7, RP11-347C12.9,
RP4-560B9.5, OR1L3, RP11-216M21.8, RP11-62C3.10, GARIN3, RP11-307O1.1, EEF1A1P39, SUMO2P20, RBMY1D, SCGB1D4, OR5AZ1P, RPS15AP18, DEFB105A, TRIM64DP, IFNA14, CTB-31C7.3, RP11-10I6.2, OR51A7, OR51H1, RP11-366M4.14, HMGN2P21, GPX5, CTD-2526L21.3, MAGEA7P, TRIM42,
OR2M2, RP3-435K13.1, RP11-746P2.5, OR8H2, VN1R69P, AC093166.4, OR2G6, OR51L1, RP11-583F24.3, RP5-1053E7.3, SPRR1A, AC099799.1, HMX3, RP11-288D15.1, KRTAP26-1, RBM22P1, RP11-536C10.14, TAAR8, TAAR6, RPL35AP12, USP17L14P, RP11-958N24.2, RP11-775B15.3, C10orf120, AC073310.4,
CTC-459F4.8, AC012671.2, PAGE3, PLCE1P1, RP1-159A19.3, OR2G3, DAZ1, UNC93B3, TRAJ58, RP11-476B13.2, OR3A4P, SDCBP2P1, RP11-231C14.8, WDR95P, LLPAC-136A2.1, OR6C3, CNGA2, RP11-598D12.1, RP11-46I8.1, CTD-2206G10.2, RP11-812E19.12, OR2AP1, ALPI, RP11-496I2.8, CTD-2367A17.1,
LL0XNC01-37G1.2, RP11-90P16.1, AC004899.3, AC019178.3, OR7E145P, RP11-12A20.12, RP11-408A13.2, IGHV1OR16-3, OR52K1, MED15P8, FMO10P, PDGFB, TEX29, AC138517.5, CT45A3, RP11-864N7.1, LL0XNC01-105G4.3, RP1-292L20.2, RP11-10A2.1, AC093162.3, OR6C7P, RP11-552J9.9, AC103563.7, ZNF736P1Y, NANOGP10,
KRTAP27-1, IGLVIVOR22-2, CTD-3074O7.7, RPS4XP12, RP11-313E19.1, CYCSP49, SNRPGP20, NDUFS5P4, RP11-326A13.3, CYCSP43, OR4C46, OR10G6, RPL5P19, FKBP4P6, RP11-654F3.1, TRIM64, CTC-503J8.2, AK3P4, RPL7AP56, TRIM48, GEMIN8P2, BANF1P5, RP1-62D2.4, AC112220.2, RP11-440G2.2
